nuclear lncRNA surveillance
Schizosaccharomyces pombe, Gene Ontology annotations

A process that identifies and degrades defective or aberrant lncRNAs within the nucleus.

Identifier: GO:0180036
Parent terms: is a nuclear RNA surveillance; is a lncRNA catabolic process
Aspect: biological process
Evidence codes: IMP mutant phenotype

Genes annotated directly (1):
- mmi1 (YTH family RNA-binding protein Mmi1): involved in, IMP PMID:26670050
